Gene set: high incidence male progeny WBPhenotype:0001175
Species: Caenorhabditis elegans
Database: WormEnrichr library RNAi Phenotypes WormBase 2018
Set type: genes associated with a phenotype

Genes (116):
arp-6, arx-5, atl-1, brc-1, brd-1, bud-13, C05C10.5, C08B11.9, C17G10.1, C30G12.6, C34B2.4, C34F6.1, cec-5, cep-1, chk-2, chkr-2, clec-64, coh-1, coh-3, coh-4, ctf-4, dao-5, dcr-1, duo-1, ess-2,
F13D12.5, F25G6.9, F33D11.1, F33H2.6, fbf-2, fbxa-107, fbxa-108, fbxl-1, fkb-7, gcna-1, gldr-2, gpr-1, gpr-2, gsp-2, H31G24.3, hcp-2, hil-2, hil-5, him-14, him-17, him-3, him-5, hmg-20, hpo-9, hrpk-1,
htp-1, htp-2, htp-3, htz-1, icd-2, ife-2, klp-15, klp-16, klp-18, klp-3, klp-7, lex-1, lipl-3, lipl-5, lips-9, mbk-2, mdf-1, mdf-2, mei-1, mesp-1, mina-1, mob-4, mre-11, mrg-1, mrt-2,
nhr-2, npp-18, ogr-2, parg-1, pept-3, piga-1, prp-38, rad-50, rad-51, rec-8, rfs-1, rpa-2, rsa-1, scc-1, sep-1, set-2, sgo-1, skr-12, skr-13, skr-14, skr-2, sld-2, smc-5, smk-1, spig-18,
srgp-1, syp-1, syp-2, syp-3, tac-1, thoc-2, top-1, ula-1, unc-71, viln-1, W09G3.7, wbp-11, xnd-1, Y43E12A.3, Y53C12B.1, zhp-3
